Relations of Homo sapiens PIGG in curated interaction databases, through Pathway Commons

PIGG interacts with ACKR2 (BioGRID) [PMID 33961781]; ADGRE5 (IntAct/BioGRID) [PMID 28514442, 33961781]; ADORA2B (BioGRID) [PMID 33961781]; APLNR (BioGRID) [PMID 33961781]; APP (BioGRID) [PMID 21832049]; AQP3 (BioGRID) [PMID 33961781]; ATP6V0E1 (IntAct/BioGRID) [PMID 28514442, 33961781]; B3GAT3 (BioGRID) [PMID 33961781]; CANX (BioGRID) [PMID 35271311]; CCR6 (BioGRID) [PMID 33961781]; CD70 (BioGRID) [PMID 33961781]; CHRNA4 (BioGRID) [PMID 33961781]; CLEC2D (BioGRID) [PMID 33961781]; CMTM5 (BioGRID) [PMID 33961781]; DCAF6 (BioGRID) [PMID 36688959]; DRD2 (IntAct/BioGRID) [PMID 28298427]; ECT2 (BioGRID) [PMID 31586073]; ENTPD2 (BioGRID) [PMID 33961781]; ESR1 (IntAct/BioGRID) [PMID 31527615]; FFAR1 (BioGRID) [PMID 33961781]; FPR2 (BioGRID) [PMID 33961781]; GLP1R (BioGRID) [PMID 23864651]; GPR17 (BioGRID) [PMID 33961781]; GPR173 (BioGRID) [PMID 33961781]; GPR182 (BioGRID) [PMID 33961781].
PIGG interacts with GPR35 (BioGRID) [PMID 33961781]; GPR45 (BioGRID) [PMID 33961781]; HTR3A (IntAct/BioGRID) [PMID 28514442, 33961781]; ILVBL (BioGRID) [PMID 33961781]; KLRC1 (BioGRID) [PMID 33961781]; KLRC2 (BioGRID) [PMID 33961781]; KLRG2 (BioGRID) [PMID 33961781]; LGR4 (BioGRID) [PMID 24639526]; LPAR2 (BioGRID) [PMID 33961781]; LRRC59 (BioGRID) [PMID 34079125]; LRRN4CL (BioGRID) [PMID 33961781]; MGARP (BioGRID) [PMID 33961781]; NCR3LG1 (IntAct/BioGRID) [PMID 28514442, 33961781]; NPC1 (BioGRID) [PMID 33144569]; OPALIN (BioGRID) [PMID 33961781]; P2RY2 (BioGRID) [PMID 33961781]; P2RY8 (BioGRID) [PMID 33961781]; PIGF (HPRD) [PMID 15632136]; PLEKHA4 (BioGRID) [PMID 31091453]; RELL2 (BioGRID) [PMID 33961781]; SERPINH1 (IntAct/BioGRID) [PMID 30021884]; SLURP1 (BioGRID) [PMID 33961781]; SPPL2B (BioGRID) [PMID 33961781]; TGOLN2 (BioGRID) [PMID 35696571]; TMED10 (BioGRID) [PMID 35271311].
PIGG interacts with TMEM106B (BioGRID) [PMID 33545068]; TMEM184A (BioGRID) [PMID 33961781]; TMEM25 (BioGRID) [PMID 33961781]; TOP3B (BioGRID) [PMID 35748872]; TRIM67 (BioGRID) [PMID 36215168]; TSPAN15 (BioGRID) [PMID 33961781]; UNC93B1 (IntAct/BioGRID) [PMID 30833792]; VIPR1 (BioGRID) [PMID 33961781]; VIPR2 (BioGRID) [PMID 33961781].
PIGG is in a complex with PIGF (IntAct) [PMID 14681455, 29484956, 32156170].